microRNA set: lysosome (GO:0005764)
Species: Rattus norvegicus
Database: miEAA, GO Annotations indirect mature

microRNAs (8):
- rno-miR-1-3p
- rno-miR-125a-3p
- rno-miR-125a-5p
- rno-miR-133a-3p
- rno-miR-145-5p
- rno-miR-17-5p
- rno-miR-195-5p
- rno-miR-455-5p
